Relations of Homo sapiens DYNC2LI1 in MSigDB transcription factor motif sets, through Pathway Commons

DYNC2LI1 has its expression controlled by STAT5B.